Organism: Mus musculus
Source: Rat Genome Database disease ontology annotations
Evidence codes: IAGP association of genotype and phenotype; ISO sequence orthology

Genes annotated directly (4):
- Smc1a (structural maintenance of chromosomes 1A): ISO from ClinVar PMID:25741868
- Mecp2 (methyl CpG binding protein 2): ISO from ClinVar PMID:11283202
- Cdkl5 (cyclin dependent kinase like 5): ISO from ClinVar PMID:15492925
- Foxg1 (forkhead box G1): IAGP from MouseDO; ISO from OMIM; ISO from ClinVar PMID:18414213

Disease: congenital variant of Rett syndrome
A pervasive developmental disorder characterized by microcephaly, developmental delay, severe cognitive disabilities, early-onset dyskinesia and hyperkinetic movements, stereotypies, epilepsy, and cerebral malformation that has material basis in heterozygous mutation in the FOXG1 gene on chromosome 14q13, encoding forkhead box protein G1.
Identifier: DOID:0070657
Synonyms: atypical Rett syndrome; FOXG1 DISORDER; FOXG1-RELATED CONDITION; FOXG1-RELATED DISORDERS; FOXG1 syndrome; Rett syndrome, congenital variant
Parent terms: is a autosomal dominant disease; is a pervasive developmental disorder; is a Rett syndrome
